holliday
Homo sapiens, Harmonizome dataset GeneRIF Biological Term Annotations

Set type: biological term
Association: gene-biological term associations from literature-supported statements describing functions of genes
Measurement: association by literature curation

Genes (21):
- WRN (WRN RecQ like helicase)
- RAD51 (RAD51 recombinase)
- TOP1 (DNA topoisomerase I)
- FANCD2 (FA complementation group D2)
- RPA1 (replication protein A1)
- ATRX (ATRX chromatin remodeler)
- RAD51B (RAD51 paralog B)
- MSH6 (mutS homolog 6)
- GEN1 (GEN1 structure-specific endonuclease)
- SLX4 (SLX4 structure-specific endonuclease subunit)
- TP53 (tumor protein p53)
- MSH2 (mutS homolog 2)
- SLX1A (structure-specific endonuclease subunit SLX1A)
- RECQL (RecQ like helicase)
- FANCM (FA complementation group M)
- RAD51C (RAD51 paralog C)
- BLM (BLM RecQ like helicase)
- XRCC3 (X-ray repair cross complementing 3)
- RMI1 (RecQ mediated genome instability 1)
- EME1 (essential meiotic structure-specific endonuclease 1)
- MUS81 (MUS81 structure-specific endonuclease subunit)
